Organism: Mus musculus
Source: Gene Ontology annotations
Aspect: biological process
Evidence codes: IBA biological aspect of ancestor; IC inferred by curator; IDA direct assay; IEA electronic annotation; IEP expression pattern; IGI genetic interaction; IMP mutant phenotype; IPI physical interaction; ISA sequence alignment; ISO sequence orthology; ISS sequence or structural similarity; NAS non-traceable author statement; TAS traceable author statement

Genes annotated directly (103):
- Pgam2 (phosphoglycerate mutase 2): acts upstream of or within, IDA PMID:23117660
- Snai2 (snail family zinc finger 2): involved in, ISS; IEA; ISO
- Cdh6 (cadherin 6): acts upstream of or within, IDA PMID:23117660
- Ripply1 (ripply transcriptional repressor 1): acts upstream of or within, IGI with Ripply2 PMID:20346937
- Zfp423 (zinc finger protein 423): involved in, IDA PMID:20547764
- Susd5 (sushi domain containing 5): acts upstream of or within, IDA PMID:23117660 | involved in, IBA
- Tspear (thrombospondin type laminin G domain and EAR repeats): acts upstream of or within, IMP (occurs in hair follicle) PMID:27736875
- Gm11690 (predicted gene 11690): acts upstream of or within, IMP PMID:34435359
- Foxc2 (forkhead box C2): acts upstream of or within, IGI with Foxc1 PMID:11562355
- Notch4 (notch 4): involved in, TAS PMID:11344305; IEA
- Jag1 (jagged 1): acts upstream of or within, IDA PMID:15574878; IDA PMID:15845452; IDA PMID:24667410; IGI with Rbpj (occurs in Sertoli cell) PMID:25406395; 1 more | involved in, TAS PMID:15821257; IMP (part of cardiac right ventricle morphogenesis; part of aorta morphogenesis; part of cardiac septum morphogenesis; part of outflow tract morphogenesis; part of neural crest cell development) PMID:19509466; IEA; ISS (part of pulmonary valve morphogenesis; part of pulmonary artery morphogenesis); 1 more
- Hey2 (hairy/enhancer-of-split related with YRPW motif 2): involved in, IDA PMID:10964718; IMP (part of outflow tract morphogenesis; part of muscular septum morphogenesis; part of pulmonary valve morphogenesis; part of tricuspid valve morphogenesis; part of cardiac left ventricle morphogenesis) PMID:12372254; IBA; ISO; 1 more
- Cfap58 (cilia and flagella associated protein 58): involved in, IMP PMID:31904090
- Ift74 (intraflagellar transport 74): acts upstream of or within, IMP (occurs in keratinocyte) PMID:21703454
- Foxa1 (forkhead box A1): acts upstream of or within, IDA PMID:25446530
- Tgfb1 (transforming growth factor, beta 1): acts upstream of or within, IDA PMID:25446530
- Rcan2 (regulator of calcineurin 2): acts upstream of or within, IDA PMID:23117660
- Adam10 (a disintegrin and metallopeptidase domain 10): involved in, IMP PMID:12354787; IBA
- Pofut1 (protein O-fucosyltransferase 1): acts upstream of or within, IMP PMID:12697902 | involved in, IMP PMID:19161597; IEA
- Etv2 (ets variant 2): acts upstream of or within, IDA PMID:18462699
- Dll3 (delta like canonical Notch ligand 3): involved in, NAS PMID:9272948; IEA; IBA
- Tmem100 (transmembrane protein 100): acts upstream of or within, IMP PMID:22783020
- Bcl7a (B cell CLL/lymphoma 7A): acts upstream of or within, IMP PMID:36305367
- Ttyh1 (tweety family member 1): acts upstream of or within, IMP PMID:31079925
- Mesp2 (mesoderm posterior 2): acts upstream of or within, IGI with Dll1 (occurs in tail somite) PMID:15902259; IMP PMID:20346937
- Nr0b2 (nuclear receptor subfamily 0, group B, member 2): acts upstream of or within, IDA PMID:25446530
- Nr1h4 (nuclear receptor subfamily 1, group H, member 4): acts upstream of or within, IDA PMID:25446530
- Dtx1 (deltex 1, E3 ubiquitin ligase): acts upstream of or within, IDA PMID:11226752; IMP PMID:15965470 | involved in, IEA; IBA
- Tgfbr2 (transforming growth factor, beta receptor II): acts upstream of or within, IDA PMID:25446530
- Epn1 (epsin 1): acts upstream of or within, IGI with Epn2 PMID:19666558
- Foxc1 (forkhead box C1): acts upstream of or within, IGI with Foxc2 PMID:11562355
- Hnf1b (HNF1 homeobox B): acts upstream of or within, IDA PMID:25446530
- Snai1 (snail family zinc finger 1): involved in, IGI with Notch1 (part of positive regulation of epithelial to mesenchymal transition; part of positive regulation of cell migration) PMID:20890042
- Anxa4 (annexin A4): acts upstream of or within, IDA PMID:25446530
- Hes7 (hes family bHLH transcription factor 7): acts upstream of or within, IDA PMID:11260262
- Maml1 (mastermind like transcriptional coactivator 1): acts upstream of or within, IDA PMID:15019995 | involved in, IDA PMID:15019995; TAS PMID:16510869; IEA; ISO
- Kcna5 (potassium voltage-gated channel, shaker-related subfamily, member 5): acts upstream of or within, IDA PMID:23117660
- Onecut1 (one cut domain, family member 1): acts upstream of or within, IDA PMID:25446530
- Got1 (glutamic-oxaloacetic transaminase 1, soluble): acts upstream of or within, IDA PMID:25446530
- Gmds (GDP-mannose 4, 6-dehydratase): involved in, ISS
- Angpt4 (angiopoietin 4): acts upstream of or within, IDA PMID:23117660
- Irf6 (interferon regulatory factor 6): acts upstream of or within, IMP PMID:19439425
- Ift88 (intraflagellar transport 88): acts upstream of or within, IMP (occurs in keratinocyte) PMID:21703454
- Maml3 (mastermind like transcriptional coactivator 3): involved in, IEA; ISO
- Ift172 (intraflagellar transport 172): acts upstream of or within, IMP (occurs in keratinocyte) PMID:21703454
- Nle1 (notchless homolog 1): acts upstream of or within, IDA PMID:16611995; IMP PMID:23231322
- Agxt (alanine-glyoxylate aminotransferase): acts upstream of or within, IDA PMID:25446530
- Hes1 (hes family bHLH transcription factor 1): acts upstream of or within, IDA PMID:25535395 | involved in, NAS PMID:15465493; TAS PMID:15821257; IBA; IEA; 1 more
- Pln (phospholamban): acts upstream of or within, IDA PMID:23117660
- Dll1 (delta like canonical Notch ligand 1): involved in, IMP (part of heart looping) PMID:12730124; TAS PMID:15821257; IMP PMID:19389377; IEP PMID:23688253; 3 more
- Cdk6 (cyclin dependent kinase 6): acts upstream of or within, IDA PMID:21508411; IGI with Il2ra PMID:21508411
- Dtx2 (deltex 2, E3 ubiquitin ligase): acts upstream of or within, IDA PMID:11226752; TAS PMID:11226752 | involved in, IEA; IBA
- Perp (PERP, TP53 apoptosis effector): acts upstream of or within, IDA PMID:23117660
- Mecp2 (methyl CpG binding protein 2): involved in, IDA PMID:30560934
- Notch2 (notch 2): acts upstream of or within, IDA PMID:34635817 | involved in, IC PMID:10551863; TAS PMID:15821257; IEA; ISS; 2 more
- Rbpj (recombination signal binding protein for immunoglobulin kappa J region): acts upstream of or within, IMP PMID:14701881; IMP (occurs in retina) PMID:19124651; IMP PMID:19154718; IGI with Jag1 (occurs in Sertoli cell) PMID:25406395; 1 more | involved in, IMP (part of blood vessel remodeling; part of dorsal aorta morphogenesis; part of labyrinthine layer blood vessel development; part of arterial endothelial cell fate commitment; part of blood vessel lumenization) PMID:15466160; TAS (part of heart induction) PMID:15466160; IMP (part of cardiac muscle cell myoblast differentiation) PMID:21311046; IBA; 2 more
- Bloc1s2 (biogenesis of lysosomal organelles complex-1, subunit 2): involved in, IMP PMID:27719760
- Psen1 (presenilin 1): acts upstream of or within, IMP PMID:10821758; IMP PMID:11262239; IMP (occurs in spinal cord) PMID:16715081; IGI with Psen2 PMID:17698590 | involved in, IBA
- Ccdc85c (coiled-coil domain containing 85C): acts upstream of or within, IMP PMID:37352102
- Ascl1 (achaete-scute family bHLH transcription factor 1): acts upstream of or within, IGI with Neurod4 (occurs in rhombomere 4 ventricular layer) PMID:15976074 | involved in, IEA; ISO
- Dll4 (delta like canonical Notch ligand 4): acts upstream of or within, IDA PMID:24667410 | involved in, IMP (part of branching involved in blood vessel morphogenesis; part of cardiac ventricle morphogenesis; part of cardiac atrium morphogenesis; part of ventricular trabecula myocardium morphogenesis; part of pericardium morphogenesis) PMID:15466159; IEA; IBA; ISO
- Il17a (interleukin 17A): involved in, IDA PMID:28561022
- Cdkn1b (cyclin dependent kinase inhibitor 1B): acts upstream of or within, IDA PMID:25535395
- Xirp1 (xin actin-binding repeat containing 1): acts upstream of or within, IDA PMID:23117660
- Neurod4 (neurogenic differentiation 4): acts upstream of or within, IGI with Ascl1 (occurs in rhombomere 4 ventricular layer) PMID:15976074
- Sox9 (SRY (sex determining region Y)-box 9): acts upstream of or within, IDA PMID:25446530
- Bmp2 (bone morphogenetic protein 2): acts upstream of or within, IMP PMID:16314491
- Mib1 (MIB E3 ubiquitin protein ligase 1): acts upstream of or within, IMP PMID:16000382 | involved in, IBA
- Psen2 (presenilin 2): acts upstream of or within, IGI with Psen1 PMID:17698590 | involved in, IBA
- Cfd (complement factor D): involved in, ISO
- Maml2 (mastermind like transcriptional coactivator 2): involved in, IEA; ISO
- Fat4 (FAT atypical cadherin 4): acts upstream of or within, IMP PMID:26116661
- Ptp4a3 (protein tyrosine phosphatase 4a3): acts upstream of or within, IDA PMID:23117660
- Il2ra (interleukin 2 receptor, alpha chain): acts upstream of or within, IGI with Cdk6 PMID:21508411
- Nrip2 (nuclear receptor interacting protein 2): acts upstream of or within, IDA PMID:23117660
- Krt19 (keratin 19): acts upstream of or within, IDA PMID:25446530
- Hoxd3 (homeobox D3): involved in, IEA; ISO
- Ripply2 (ripply transcriptional repressor 2): acts upstream of or within, IGI with Ripply1 PMID:20346937
- Dtx3 (deltex 3, E3 ubiquitin ligase): acts upstream of or within, IDA PMID:11226752; TAS PMID:11226752 | involved in, IEA; IBA
- Nrarp (Notch-regulated ankyrin repeat protein): involved in, ISS; IEA; ISO
- Grip2 (glutamate receptor interacting protein 2): acts upstream of or within, IDA PMID:23117660
- S1pr3 (sphingosine-1-phosphate receptor 3): acts upstream of or within, IDA PMID:23117660
- Akt1s1 (AKT1 substrate 1): acts upstream of or within, ISA PMID:12163404
- Ctbp1 (C-terminal binding protein 1): acts upstream of or within, IMP PMID:34435359
- Atoh1 (atonal bHLH transcription factor 1): acts upstream of or within, IDA PMID:25535395
- Hes5 (hes family bHLH transcription factor 5): acts upstream of or within, IDA PMID:25535395 | involved in, NAS PMID:15465493; TAS PMID:15821257; IMP PMID:17331197; IBA; 2 more
- Hey1 (hairy/enhancer-of-split related with YRPW motif 1): involved in, IDA PMID:10964718; TAS PMID:15821257; IMP (part of atrioventricular valve formation; part of cardiac septum morphogenesis) PMID:17259303; IBA; 1 more
- Timp4 (tissue inhibitor of metalloproteinase 4): acts upstream of or within, IDA PMID:23117660
- Wdr12 (WD repeat domain 12): acts upstream of or within, IPI with Notch1 PMID:11827460
- Epn2 (epsin 2): acts upstream of or within, IGI with Epn1 PMID:19666558
- Rps19 (ribosomal protein S19): acts upstream of or within, IDA PMID:25446530
- Hhex (hematopoietically expressed homeobox): acts upstream of or within, IDA PMID:25446530
- Cebpa (CCAAT/enhancer binding protein alpha): acts upstream of or within, IDA PMID:25446530
- Six1 (sine oculis-related homeobox 1): involved in, IMP PMID:28455376
- Tbx2 (T-box 2): acts upstream of or within, IDA PMID:23117660
- Fam222a (family with sequence similarity 222, member A): acts upstream of or within, IMP PMID:37942611
- Fbxw7 (F-box and WD-40 domain protein 7): acts upstream of or within, IDA PMID:11425854
- Notch1 (notch 1): acts upstream of or within, IMP PMID:19154718; IMP (part of regulation of secondary heart field cardioblast proliferation) PMID:19620969; IDA PMID:21419176 | involved in, IC PMID:10551863; IMP (part of epithelial to mesenchymal transition; part of atrioventricular valve morphogenesis; part of endocardial cushion morphogenesis; part of pericardium morphogenesis) PMID:14701881; IMP (part of cardiac right atrium morphogenesis; part of growth involved in heart morphogenesis; part of cardiac muscle tissue morphogenesis; part of positive regulation of cardiac muscle cell proliferation; part of cardiac muscle cell myoblast differentiation) PMID:20007915; IGI with Snai1 (part of endocardium morphogenesis; part of cardiac chamber formation; part of cardiac atrium morphogenesis; part of cardiac left ventricle morphogenesis; part of cell migration involved in endocardial cushion formation) PMID:20890042; 4 more
- Foxa2 (forkhead box A2): acts upstream of or within, IDA PMID:25446530
- Sorbs2 (sorbin and SH3 domain containing 2): acts upstream of or within, IDA PMID:23117660 | involved in, IBA
- Hp (haptoglobin): acts upstream of or within, IDA PMID:23117660
- Notch3 (notch 3): involved in, IC PMID:10551863; IDA PMID:19855400; IEA; IBA; 1 more
- Heyl (hairy/enhancer-of-split related with YRPW motif-like): involved in, TAS PMID:15821257; ISS; IBA; IEA; 1 more

Genes annotated directly: involved in, IBA (5):
Aph1b Helt Adam17 Aph1c Aph1a

Genes annotated directly: involved in, IEA (4):
- Dtx3l (deltex 3-like, E3 ubiquitin ligase)
- Dtx4 (deltex 4, E3 ubiquitin ligase)
- Rita1 (RBPJ interacting and tubulin associated 1)
- Jag2 (jagged 2)

Further genes annotated to more specific terms (2):
- Galnt11 (polypeptide N-acetylgalactosaminyltransferase 11)
- Rbm15 (RNA binding motif protein 15)

GO term: Notch signaling pathway
The series of molecular signals initiated by an extracellular ligand binding to the receptor Notch on the surface of a target cell, and ending with the regulation of a downstream cellular process, e.g. transcription.
Identifier: GO:0007219
Synonyms: N signaling pathway; N signalling pathway; Notch receptor signaling pathway; Notch receptor signalling pathway; Notch signalling pathway; Notch-receptor signaling pathway
Parent terms: is a cell surface receptor signaling pathway
Child terms with annotated genes: positive regulation of transcription of Notch receptor target (6); Notch receptor processing, ligand-dependent (1); Notch signaling pathway involved in arterial endothelial cell fate commitment (1); Notch signaling involved in heart development (1)
